Organism: Gallus gallus
Source: Gene Ontology annotations
Aspect: biological process
Evidence codes: IBA biological aspect of ancestor; IEA electronic annotation

Genes annotated directly (3):
- B3GALT1 (beta-1,3-galactosyltransferase 1): involved in, IBA
- ST6GALNAC1 (ST6 N-acetylgalactosaminide alpha-2,6-sialyltransferase 1): involved in, IBA
- B3GALNT1 (beta-1,3-N-acetylgalactosaminyltransferase 1): involved in, IBA

Genes annotated directly: involved in, IEA (4):
B4GALT1, ST3GAL4, ST3GAL2, MGAT2

GO term: oligosaccharide biosynthetic process
The chemical reactions and pathways resulting in the formation of oligosaccharides, molecules with between two and (about) 20 monosaccharide residues connected by glycosidic linkages.
Identifier: GO:0009312
Synonyms: oligosaccharide anabolism; oligosaccharide biosynthesis; oligosaccharide formation; oligosaccharide synthesis
Parent terms: is a oligosaccharide metabolic process; is a carbohydrate biosynthetic process
